Organism: Homo sapiens
Source: Alliance of Genome Resources disease annotations
Evidence codes: IAGP association of genotype and phenotype; IEP expression pattern

Associated genes (14):
- PRF1 (perforin 1): marker, IEP PMID:21619669
- HLA-DQA1 (major histocompatibility complex, class II, DQ alpha 1): implicated, IAGP PMID:16049290
- VEGFA (vascular endothelial growth factor A): marker, IEP PMID:26615570
- REN (renin): marker, IEP PMID:21906029
- CCL24 (C-C motif chemokine ligand 24): marker, IEP PMID:26615570
- CXCL9 (C-X-C motif chemokine ligand 9): marker, IEP PMID:26615570
- SLC6A4 (solute carrier family 6 member 4): implicated, IAGP PMID:26473596; IAGP PMID:14592408 | marker, IEP PMID:15570154
- SERPINF1 (serpin family F member 1): marker, IEP PMID:16321154
- IL16 (interleukin 16): marker, IEP PMID:26615570
- KIR3DS1 (killer cell immunoglobulin like receptor, three Ig domains and short cytoplasmic tail 1): implicated, IAGP PMID:21468604
- CD28 (CD28 molecule): marker, IEP PMID:18801465
- CX3CL1 (C-X3-C motif chemokine ligand 1): marker, IEP PMID:26615570
- TRPC6 (transient receptor potential cation channel subfamily C member 6): implicated, IAGP PMID:27834303
- DISC1 (DISC1 scaffold protein): implicated, IAGP PMID:20227423

Disease: chronic fatigue syndrome
A syndrome that involves prolonged and severe tiredness or weariness that is unrelated to exertion, is not relieved by rest and for a minimum of six months and is not directly caused by other conditions.
Identifier: DOID:8544
Synonyms: CFS; chronic fatigue and immune dysfunction syndrome; Chronic Fatigue Disorder; chronic fatigue disorders; Chronic Fatigue Fibromyalgia Syndrome; chronic fatigue-fibromyalgia syndromes
Parent terms: is a muscular disease; is a syndrome; is a neuromuscular disease; is a encephalomyelitis; is a viral infectious disease
